# bronchitis

Organism: Homo sapiens
Source: DISEASES (Jensen lab), experiments channel; confidence from 1 to 5

A bronchial disease that is an inflammation of the bronchial tubes. It is caused by bacteria and viruses. The disease has symptom cough with mucus, has symptom shortness of breath, has symptom low fever and has symptom chest tightness.

Genes annotated directly (2):
- FAM13A (family with sequence similarity 13 member A): confidence 2, TIGA
- TIGD2 (tigger transposable element derived 2): confidence 2, TIGA

Genes annotated directly: confidence 1, TIGA (24):
AP2A2, ARSJ, CAMK2D, CD151, CEND1, CHID1, CHRNA3, CHRNA5, CHRNB4, CRACR2B, CYS1, GATD1, GRHL1, HYKK, KLF11, PIDD1, PNPLA2, POLR2L, PSMA4, RPLP2, RRM2, SLC25A22, TALDO1, TSPAN4

Identifier: DOID:6132
Synonyms: acute bronchitis; Bronchitides; chest cold; chest infection; chronic bronchitis; CI - chest infection
Parent terms: is a bronchial disease; is a Inflammation; is a Respiratory Tract Infections
